Sorex asper: curated Gene Ontology annotations
Source: UniProt-GOA
Evidence codes: ISS sequence or structural similarity

mitochondrial inner membrane (cellular component, GO:0005743)
- MT-CYB (Cytochrome b): located in, ISS
